Organism: Homo sapiens
Source: miEAA, miRPathDB GO Molecular function mature

microRNAs (1):
- hsa-miR-33a-5p

microRNA set: lipid transporter activity
